# MTERF1 (mitochondrial transcription termination factor 1)

Organism: Homo sapiens
Source: ChEA3, ARCHS4 co-expression library
Content: the 300 genes whose expression follows the factor's most closely across public RNA-seq samples

Co-expressed genes (300):
ELOCP3, STX16, EIF4E, MINK1, GNB1, CIC, TLE5, SRP9, DCAF13, PRKCSH, MTND3P6, TMEM259, EEF1E1, BAG6, CDADC1, CDC42BPB, MRPL42, SUMO1, NUCB1, PSMA3, BTBD2, GNB2, MAP2K2, SBF1, DNM2,
SKI, NELFB, PSMA2, ATXN7L3, TAOK2, SSBP1, ZC3H7B, SDF4, EIF3M, INPPL1, DNAJC5, MAP7D1, RO60, UBE2V2, PRRC2A, NFE2L1, RAB5C, ATN1, MGAT4B, INTS1, AKT1, UPF1, PRKACA, GRINA, PPP1R12C,
TBC1D9B, DVL1, PLXNB2, H2AZ1, CSNK1G2, ELOCP29, OSTC, SNRPE, ATP6V0C, SRSF3, PNPLA6, HNRNPUL1, CENPB, SCAF1, MORF4L1, ZFAND3, SH3GL1, IGLJ5, NACC1, FBRS, GSK3A, TRAF7, ADD1, ORC5, GANAB,
CLSTN1, PKN1, ARHGDIA, MLLT1, ERF, STRN4, CHMP4B, DAB2IP, ANAPC2, U2AF2, HNRNPL, TRIM8, ZNF480, ABHD17A, SNRNP70, SYMPK, PTPA, BAG4, SET, PRDX3, CLPTM1, PIP5K1C, CAPNS1, PSMA4, FBXO15,
KDM5C, SKP1, EEF1B2P8, UBE2N, GNAI2, MRPL50, EIF2S1, RAN, LSM12, PITPNM1, PPP1R9B, PRR12, KIF1C, LSM5, WDR75, TIGD1, MPRIP, REXO1, CCDC90B, AEBP2, FLII, LDHB, LASP1, PTPN23, TRIAP1,
CTDNEP1, PLEKHM2, PBX2, LCLAT1, LRP10, SREBF2, TBL1XR1, AK6, MXD4, NCOR2, CD151, MRPL39, MMS22L, LMF2, PCNX3, INF2, MPHOSPH10, CD81, TTC1, BET1, PPP6R1, SH3GLB2, TOMM5, DNAJB2, GNA11,
LAMP1, MYH9, ZNF865, SH3BP5L, PFKL, RRP15, GIT1, ZMIZ2, WDTC1, HNRNPUL2-BSCL2, MZT1P2, ORC3, APP, ZNF471, NDST1, CALM3, SCRIB, CNOT12, ADAM20P1, SF1, ZDHHC8, AP2A1, CEP170B, MAPK8IP3, CARM1,
ANXA11, ERGIC1, FBXL19, P4HB, ACADVL, MTA1, EPN1, LZTS2, CSNK1D, SCYL1, ARF3, NAA15, SF3A2, RNF187, MOGS, CACUL1, RAB1B, LLGL1, PSMC6, BTF3L4, NIBAN2, LENG8, MRPS18C, SZRD1, TLK1,
HAUS1, CLCN7, CSNK1A1, EEF2, ITPK1, RAB35, SEPTIN9, MYO1C, MAGOHB, HELLS, PSMB5, TFE3, ZNF670-ZNF695, TIMM17A, SLC38A10, CCDC138, ZNF358, SORBS3, ABR, SARNP, ACTN4, PRRC2B, MAPKAPK2, MRPL13, EXOSC8,
MAD2L1, TNRC18, ZBTB7B, SAAL1, UQCRHP2, ZNF512B, PACS1, TLN1, CHD3, CLUH, TMEM63B, CAPN1, CXADR, ARFGAP1, PRPF19, TRMT10C, DCAF15, TCEAL8, SMIM8, MIB2, ZNF598, CCDC169, RPS6KA4, HDAC5, APH1A,
HMGB1, HDLBP, SNRPG, COMMD10, SLC22A25, CFAP69, ULK1, TOM1L2, ARL8A, CSTF1, OGFR, TMEM184B, AP3D1, ARHGEF2, TMEM33, HTN1, DGKZ, AKR1B15, HNRNPUL2, LSM14B, TAF9, GIPC1, CCT8, ZNF519, ZNF37A,
KLF16, ZNF705A, MRPL47, SBNO2, UBA1, SRSF10, CCNC, MAPK1IP1L, MEGF8, RAMAC, SRRM2, FGF13, PSMA6, ATP1A1, PGAP6, ADAM15, SUPT6H, BLTP2, BRIX1, MAP3K11, MICOS10, NAE1, STK11, SMG5, RRBP1
